# positive regulation of gluconeogenesis

Organism: Aspergillus nidulans FGSC A4
Source: Gene Ontology annotations
Aspect: biological process
Evidence codes: IBA biological aspect of ancestor; IEA electronic annotation; IMP mutant phenotype

Any process that activates or increases the frequency, rate or extent of gluconeogenesis.

Genes annotated directly (2):
- acuM (gluconeogenesis transcription factor acuM): acts upstream of or within, IMP PMID:17339216
- snf4 (AMP-activated serine/threonine-protein kinase regulatory subunit SNF4): involved in, IBA; IEA

Identifier: GO:0045722
Synonyms: up regulation of gluconeogenesis; up-regulation of gluconeogenesis; upregulation of gluconeogenesis
Parent terms: is a regulation of gluconeogenesis; is a positive regulation of biosynthetic process; is a positive regulation of glucose metabolic process
Regulates: positively regulates gluconeogenesis
